TG(14:0/22:5(7Z,10Z,13Z,16Z,19Z)/22:6(4Z,7Z,10Z,13Z,16Z,19Z))
Homo sapiens, Harmonizome dataset HMDB Metabolites of Enzymes

Link: http://www.hmdb.ca/metabolites/HMDB42899
Set type: metabolite
Association: protein-metabolite associations by manual literature curation
Measurement: association by literature curation

Genes (34):
MOGAT3 DGAT1 MOGAT1 CPT1B PLB1 PNLIPRP2 APOE CETP LIPE PNLIPRP1 MOGAT2 CES1 MGLL P4HB APOA5 DGAT2 LIPG LPL MTTP APOA1 PNPLA4 CPT2 APOA4 CPT1A LIPF
LIPA APOC3 LIPC PNLIP PNPLA3 CEL SLC27A1 APOB CD36
